TG(20:3n6/16:1(9Z)/18:3(9Z,12Z,15Z))
Homo sapiens, Harmonizome dataset HMDB Metabolites of Enzymes

Link: http://www.hmdb.ca/metabolites/HMDB53754
Set type: metabolite
Association: protein-metabolite associations by manual literature curation
Measurement: association by literature curation

Genes (34):
APOA1, APOA4, APOA5, APOB, APOC3, APOE, CD36, CEL, CES1, CETP, CPT1A, CPT1B, CPT2, DGAT1, DGAT2, LIPA, LIPC, LIPE, LIPF, LIPG, LPL, MGLL, MOGAT1, MOGAT2, MOGAT3,
MTTP, P4HB, PLB1, PNLIP, PNLIPRP1, PNLIPRP2, PNPLA3, PNPLA4, SLC27A1
